# OXSR1 (oxidative stress responsive kinase 1)

Organism: Homo sapiens
Source: KEA3, HIPPIE library
Content: binding partners from HIPPIE

Interacting proteins (161):
ACACA ACAD10 ADSL AIFM1 ANP32A API5 APP ATAD3A ATP2A2 ATP5F1A ATXN2L BAG2 BAG6 BMPR1B BTF3L4 C1QBP CAB39 CAD CCDC6 CDC5L CDK9 CHCHD4 CLN6 COPE DCD
DNAJA1 DNAJA2 EEF2 EGFR EIF3I ELAVL1 EMD ESR1 ESR2 FAU FGB GFAP H1-2 H1-3 HNRNPH3 HNRNPL HPT HSCB HSP90AA1 HSP90AB1 HSPA2 HSPA4 HSPA4L HSPA5 HSPA8
HSPA9 HSPBP1 HSPH1 ICMT IRS4 KRT90P LGALS3BP LSM12 MAD2L1 MARS1 MCCC1 MCCC2 MYH10 MYH9 MYL6 NTRK1 OTUB2 OXSR1 P4HA1 PAK1 PGAM5 PICALM PRKACB PRKAR1A PRKDC
PRSS3 PSMA1 PSMA5 PSMA6 PSMA7 PSMB5 PSMB6 PSMC2 PSMC5 PSMC6 PSMD2 PSMD3 RAN RBBP7 RELL1 RELL2 RELT RNASEH2C RPL10 RPL13 RPL17 RPL19 RPL21 RPL22 RPL23
RPL23A RPL24 RPL27A RPL28 RPL29 RPL31 RPL34 RPL35 RPL36 RPL36A RPL37A RPL38 RPL4 RPS11 RPS13 RPS14 RPS15 RPS16 RPS2 RPS23 RPS27 RPS27A RPS27L RPS29 RPS3
RPS3A RPS4X RPS6 RPS8 RUVBL2 S100A9 SCFD1 SLC12A1 SLC12A2 SLC12A6 SLC25A3 SLC25A5 SLC25A6 SLFN5 SNRNP27 SNW1 SQSTM1 SUMO1 TGFBR1 TGFBR2 THUMPD1 TIMM50 TUBA1C TUBB2B TUBB4B
TUBB6 TUFM TXN UBA6 USP5 VIM WNK1 WNK4 YBX1 YWHAZ ZNF622
